# Hsp70 protein binding

Organism: Bos taurus
Source: Gene Ontology annotations
Aspect: molecular function
Evidence codes: IBA biological aspect of ancestor; IDA direct assay; IEA electronic annotation; IPI physical interaction; ISS sequence or structural similarity

Binding to a Hsp70 protein, heat shock proteins around 70kDa in size.

Genes annotated directly (11):
- DNAJC2 (DnaJ heat shock protein family (Hsp40) member C2): enables, IEA; IBA
- SACS (sacsin molecular chaperone): enables, IBA; IEA
- DNAJB1 (DnaJ heat shock protein family (Hsp40) member B1): enables, IBA; IEA
- MSR1 (macrophage scavenger receptor 1): enables, IPI with UniProtKB:P0DMV8 PMID:11785981; IPI with HSPA1A PMID:11785981
- CYP2E1 (cytochrome P450 family 2 subfamily E member 1): enables, IEA; ISS
- PACRG (parkin coregulated): enables, IBA; IEA
- MVD (mevalonate diphosphate decarboxylase): enables, IEA; ISS
- RNF207 (ring finger protein 207): enables, IEA; IBA
- PPID (peptidylprolyl isomerase D): enables, IDA PMID:15497503
- DNAJA1 (DnaJ heat shock protein family (Hsp40) member A1): enables, IEA; ISS
- HIKESHI (heat shock protein nuclear import factor hikeshi): enables, ISS; IBA; IEA

Genes annotated directly: enables, IEA (20):
- DNLZ (DNL-type zinc finger)
- CYP2C87 (cytochrome P450 family 2 subfamily C member 87)
- SNCA (synuclein alpha)
- DNAJB8 (DnaJ heat shock protein family (Hsp40) member B8)
- A0A3Q1LUN8
- DNAJA2 (DnaJ heat shock protein family (Hsp40) member A2)
- LOC780805 (sterile alpha motif domain containing 13)
- NUP62 (nucleoporin 62)
- DNAJB2 (DnaJ heat shock protein family (Hsp40) member B2)
- NOD2 (nucleotide binding oligomerization domain containing 2)
- HDAC8 (histone deacetylase 8)
- FICD (FIC domain protein adenylyltransferase)
- DNAJA4 (DnaJ heat shock protein family (Hsp40) member A4)
- DNAJC8 (DnaJ heat shock protein family (Hsp40) member C8)
- BAG6 (BAG cochaperone 6)
- DNAJB6 (DnaJ heat shock protein family (Hsp40) member B6)
- PPEF2 (protein phosphatase with EF-hand domain 2)
- ERN1 (endoplasmic reticulum to nucleus signaling 1)
- A0ABI0P0L7
- PGLYRP1 (peptidoglycan recognition protein 1)

Genes annotated directly: enables, IBA (4):
- DNAJB12 (DnaJ heat shock protein family (Hsp40) member B12)
- DNAJB14 (DnaJ heat shock protein family (Hsp40) member B14)
- DNAJC18 (DnaJ heat shock protein family (Hsp40) member C18)
- TTC4 (tetratricopeptide repeat domain 4)

Identifier: GO:0030544
Parent terms: is a heat shock protein binding; is a protein-folding chaperone binding
